Organism: Homo sapiens
Source: ChEA3 tissue library, heart
Content: genes co-expressed with the factor in samples of this tissue

Co-expressed genes (300):
CENPC, GPALPP1, CDKAL1, MBD5, TCEANC2, SLC60A2, RAPGEF6, NIPBL, ATAD2B, BDP1, ZNF445, AGO3, ZNF430, SETD2, CEP350, TNRC6B, SCAF8, ZNF426, ICE2, ATF7IP, JMJD1C, BTBD7, ALG9, TUT4, ZNF527,
AKAP5, BMPR1A, MLH3, PDS5B, MTPAP, ZNF451, ELF2, ZBED6, UBN2, USP8, EMSY, SSBP2, CEP43, KANSL1, ARFGEF1, ANKRD17, HINFP, ZNF644, ZNF562, WDFY3, TRMT10B, TADA2A, SETX, PHC3, PIK3C3,
SPICE1, PCDHA4, STK3, SUDS3, ZNF507, CYB5R5, ZNF606, SCYL3, SENP7, MAGI3, C2orf81, ARID2, MPHOSPH9, LRRC57, CHD2, ZNF207, ZBTB8A, ZNF587, SENP5, HELB, PDE6A, ZNF431, TAMM41, TNKS, SMAD2,
BLTP1, ZNF318, MTRFR, CHD6, GDAP2, OTULIN, CACUL1, MRPL42, ZCCHC4, UBXN7, RBM26, PBX1, MDM4, NAA35, RTTN, CFAP221, LATS1, ASB3, MEIOC, MYO9A, ERCC6L2, ZNF557, ABI2, RUFY3, IREB2,
HACE1, ZNF788P, RANBP2, CNTRL, ZNF660, HNRNPA1P54, RP11-169L17.3, ZBTB8B, SPG11, MAP3K2, RAPGEF2, CCDC122, SPATA6L, SRD5A1, INTS2, NOL9, BIRC6, ICE1, PWWP2A, ZNF236, HECTD1, APC, SYNRG, SPATA7, TMED8,
ERC1, ZNF623, HOOK3, AL023806.1, GPATCH2, ZBTB34, ZNF26, SCAF11, ANGEL2, ZNF776, CLHC1, SMG1P3, REV3L, NBAS, TPR, POFUT3, QSER1, NSD3, PIK3R4, DZIP3, DICER1, NR2C2, ZNF652, ZNF268, UBR5,
LIN54, LRP6, KIAA0825, VEZT, TNIK, KLF12, XRCC2, ZNF226, ZDBF2, KIR3DX1, BPTF, ZFYVE16, DENND4C, NCBP1, VPS54, SRBD1, RANBP17, NUFIP2, ESCO1, CCDC30, UTRN, MPDZ, ZNF250, METTL25, FAM135A,
ZNF254, PCM1, ZNF99, CEP192, KMT2C, NPHP3, SLC35D1, TMEM213, LMBR1, AHCTF1, MED17, PPIAL4G, MKLN1, KMT5B, MAN1A2, TRAPPC2, INVS, S100PBP, RNF168, TP53BP1, RP11-454F8.2, PGBD2, CYP4F8, MAPK8, CEP162,
TBC1D32, ZNF91, ZNF407, NPFFR1, RBL1, SP4, TASOR, SLX4IP, ZNF548, KMT2E, DMTF1, CAMSAP2, CCNT2, CEP95, ZNF483, ASH1L, TJP1, LINC02898, RALGAPA1P1, ZNF518B, VPS13B, ZNF521, CNTLN, GK5, DGKH,
ATM, APAF1, ZNF3, CHD9, CRNKL1, REST, CAPN7, BLTP3B, RSBN1, MACF1, RREB1, RP11-213G2.3, ZNF780A, ZNF85, MSL2, ZNF551, LCLAT1, PRR14L, TPP2, ZFP14, ZNF594, MSH5, MLLT10, RP11-274B21.1, ATF2,
RBSN, LRCH1, N4BP2, ZFX, KLRD1, RP11-437B10.1, ZFP82, SRFBP1, MSH3, CHD8, ZSCAN25, ZSCAN30, ACTR8, PPP1R9A, PTBP2, PLCB1, ZNF737, ARMC8, SAG, RP11-536C10.3, TMTC2, C6orf163, CSPP1, C8orf44, KLHL9,
PYGO1, CDK13, DEPDC5, STAG1, ZNF669, ZNF141, GON4L, WDR35, RNFT2, KCNG4, ZBTB25, ZNF726, CNKSR3, RSPH3, BCAS3, RAD54L2, CKAP5, ERVW-1, RALGAPA1, SEC24B, SMAD5, ESCO2, POLR2D, SOCS7, NCBP3

Transcription factor: ZKSCAN3 (zinc finger with KRAB and SCAN domains 3)
